# mir-188

Organism: Homo sapiens
Source: miEAA, miRBase Family precursor

microRNAs (3):
hsa-mir-660, hsa-mir-532, hsa-mir-188
